Organism: Homo sapiens
Source: miEAA, NPInter mature

microRNAs (1):
- hsa-miR-532-3p

microRNA set: CASP16
